Relations of Homo sapiens TMEM169 in curated interaction databases, through Pathway Commons

TMEM169 interacts with ABCB1 (BioGRID) [PMID 33961781]; ADGRL3 (BioGRID) [PMID 33961781]; ARRB2 (BioGRID) [PMID 33961781]; ATL3 (BioGRID) [PMID 33961781]; ATP23 (BioGRID) [PMID 33961781]; ATP5PB (BioGRID) [PMID 33961781]; ATP8B2 (BioGRID) [PMID 33961781]; AURKA (BioGRID) [PMID 33961781]; C22orf39 (BioGRID) [PMID 33961781]; CARD19 (BioGRID) [PMID 33961781]; CAV1 (BioGRID) [PMID 33961781]; CERS6 (BioGRID) [PMID 33961781]; CKAP4 (BioGRID) [PMID 33961781]; DCAKD (BioGRID) [PMID 33961781]; DDX39A (BioGRID) [PMID 32393512]; EDA (BioGRID) [PMID 33961781]; EFNB1 (BioGRID) [PMID 33961781]; EXOG (BioGRID) [PMID 33961781]; FICD (BioGRID) [PMID 33961781]; FITM2 (BioGRID) [PMID 33961781]; FZD2 (BioGRID) [PMID 33961781]; FZD3 (BioGRID) [PMID 33961781]; FZD8 (BioGRID) [PMID 33961781]; GHDC (BioGRID) [PMID 33961781]; GP1BB (BioGRID) [PMID 33961781].
TMEM169 interacts with GPR89A (BioGRID) [PMID 33961781]; GPR89B (BioGRID) [PMID 33961781]; LEMD2 (BioGRID) [PMID 33961781]; LETMD1 (BioGRID) [PMID 33961781]; LMBR1 (BioGRID) [PMID 33961781]; LRRC8E (BioGRID) [PMID 33961781]; MACO1 (BioGRID) [PMID 33961781]; MAVS (BioGRID) [PMID 33961781]; MFSD12 (BioGRID) [PMID 33961781]; MIS18BP1 (BioGRID) [PMID 33961781]; MT-ATP8 (BioGRID) [PMID 33961781]; MYORG (BioGRID) [PMID 33961781]; NAT14 (BioGRID) [PMID 33961781]; NDC1 (BioGRID) [PMID 33961781]; NDUFAF1 (BioGRID) [PMID 33961781]; NRP2 (BioGRID) [PMID 33961781]; PIGA (BioGRID) [PMID 33961781]; PIGQ (BioGRID) [PMID 33961781]; PKD2 (BioGRID) [PMID 33961781]; PLD2 (BioGRID) [PMID 33961781]; POM121 (BioGRID) [PMID 33961781]; POM121C (BioGRID) [PMID 33961781]; POMK (BioGRID) [PMID 33961781]; PTPN1 (BioGRID) [PMID 33961781]; PTRH2 (BioGRID) [PMID 33961781].
TMEM169 interacts with RABEPK (BioGRID) [PMID 33961781]; REEP2 (BioGRID) [PMID 33961781]; RETREG3 (BioGRID) [PMID 33961781]; RHOU (BioGRID) [PMID 26598620]; RTN2 (BioGRID) [PMID 33961781]; RTN4 (BioGRID) [PMID 33961781]; SELENON (BioGRID) [PMID 33961781]; SEMA6A (BioGRID) [PMID 33961781]; SLC12A6 (BioGRID) [PMID 33961781]; SLC1A1 (BioGRID) [PMID 33961781]; SLC27A2 (BioGRID) [PMID 33961781]; SLC29A1 (BioGRID) [PMID 33961781]; SLC30A1 (BioGRID) [PMID 33961781]; SLC35F1 (BioGRID) [PMID 33961781]; SLC38A10 (BioGRID) [PMID 33961781]; SLC44A1 (BioGRID) [PMID 33961781]; SPECC1 (BioGRID) [PMID 33961781]; ST7 (BioGRID) [PMID 33961781]; TBL2 (BioGRID) [PMID 33961781]; TMEM39A (BioGRID) [PMID 33961781]; TMEM68 (BioGRID) [PMID 33961781]; TMPPE (BioGRID) [PMID 33961781]; TPST2 (BioGRID) [PMID 33961781]; ZDHHC18 (BioGRID) [PMID 33961781]; ZDHHC9 (BioGRID) [PMID 33961781].